# MP:0004393 abnormal cochlear inner hair cell morphology

Organism: Mus musculus
Source: Enrichr library MGI Mammalian Phenotype 2017
Set type: genes associated with a phenotype

Genes (18):
Cys1, Whrn, Sec24b, Lmx1a, Fgf20, Grxcr1, Lhfpl5, Slc12a2, Scrib, Vangl2, Psap, Nfkb1, Igf1r, Otof, Gfi1, Pou4f3, Acan, Ptk7
